maple syrup urine disease
Mus musculus, Rat Genome Database disease ontology annotations

An organic acidemia that is caused by a deficiency of decarboxylase leading to high concentrations of valine, leucine, isoleucine, and alloisoleucine in the blood, urine, and cerebrospinal fluid and characterized by an odor of maple syrup to the urine, vomiting, hypertonicity, severe mental retardation, seizures, and eventually death unless the condition is treated with dietary measures.

Identifier: DOID:9269
Synonyms: BCKD deficiency; branched chain alpha keto acid dehydrogenase deficiency; Branched Chain Ketoaciduria; Branched-Chain Ketoacidurias; Classical Maple Syrup Urine Disease; Classic Maple Syrup Urine Disease
Parent terms: is a organic acidemia; is a Metabolic Brain Diseases, Inborn; is a amino acid metabolic disorder
Child terms with annotated genes: maple syrup urine disease type IA (4); dihydrolipoamide dehydrogenase deficiency (1); mild variant of maple syrup urine disease (2); maple syrup urine disease type IB (1); maple syrup urine disease type II (1)
Evidence codes: IAGP association of genotype and phenotype; IMP mutant phenotype; ISO sequence orthology

Genes annotated directly (5):
- Dbt (dihydrolipoamide branched chain transacylase E2): ISO from ClinVar PMID:11112664
- Bcat2 (branched chain aminotransferase 2, mitochondrial): IAGP from MouseDO; IMP PMID:14755340; ISO from CTD PMID:14755340
- Bckdhb (branched chain ketoacid dehydrogenase E1, beta polypeptide): ISO from ClinVar PMID:10903343; ISO from ClinVar PMID:11112664; ISO PMID:2022752
- Ppm1k (protein phosphatase 1K (PP2C domain containing)): ISO from CTD; ISO from ClinVar PMID:17576681
- Bckdha (branched chain ketoacid dehydrogenase E1, alpha polypeptide): ISO from CTD; ISO from ClinVar PMID:10694918; ISO from ClinVar PMID:10745006; 2 more

Further genes annotated to more specific terms (2):
- Bckdk (branched chain ketoacid dehydrogenase kinase)
- Dld (dihydrolipoamide dehydrogenase)
